# hsa-miR-378i

Organism: Homo sapiens
Source: Harmonizome dataset TargetScan Predicted Nonconserved microRNA Targets
Set type: microRNA
Association: target gene-microRNA associations predicted using nonconserved miRNA seed sequences
Measurement: association by computational motif search

Genes (371):
EPB41L3, YAF2, RBM12, CCNP, PROK2, ESYT3, TRIAP1, RP1L1, NCAPG, TMEM245, CHAMP1, CCR7, KBTBD7, GZMB, DMRT1, KDSR, CNNM4, ARFGAP3, PTGES3, SPATA3, ZFPM2, SDAD1, UTY, C4orf46, ELAC1,
VPS53, GPN1, RPN2, PRR20E, RBBP9, PRR20A, PIK3CG, AGK, PRR20B, PRR20C, PLCXD2, COL6A2, CHST2, PRR20D, KCNIP1, GABRG2, IL33, SLC7A6, ADCY2, KRT74, NEUROD4, MPP3, TRAF6, SOST, PSMA1,
AKAP19, PGLYRP4, AFF1, CRLS1, RAB6D, KRT24, PRR23C, WFDC12, NEK1, GPR156, ACSF3, CTTNBP2, CELSR3, CDAN1, SLC44A5, POLR2L, SHE, KIR2DS3, NUAK2, TSHR, WDR31, PCSK6, LY6K, PRDM7, ESRP2,
IP6K3, MUCL3, SLC25A6, ZNF510, TLE2, LRP2, RAPGEF6, MTAP, NDP, PRKCH, SLC7A6OS, KIR2DS5, ZNF557, DHX58, MATCAP1, CCDC125, PSMC2, CPD, DCTPP1, DHX36, WDR64, CHRNA10, LIPG, NCAN, RSPH1,
CD180, LETM1, OAS3, MMP8, NMNAT1, SGCZ, NKX3-1, VWA1, CHP2, ABCF2, MSI2, JADE3, TRAF5, CDC42BPA, VSIG1, IPO4, LIX1, PDE6G, ZNF599, PEBP1, RASAL1, SLC9A8, LINC02914, FCGR1A, LCE1C,
PKD1L2, EEIG1, AQP8, RAB6A, GTF2A1L, FOXQ1, ZFP36L2, CCDC117, PHF7, TWF1, COMMD10, LPCAT4, HM13, TUBGCP5, ZC3H7B, UBQLN4, SRP19, NCBP2, WDFY3, SLC20A2, CAMKV, EMB, PI4K2A, CNTN5, JMJD8,
VXN, STON1-GTF2A1L, CYP8B1, ZDHHC12, TBC1D24, OLIG1, SIRPB1, COX15, SPDYE5, RAB10, PLCB1, FSIP1, PRPSAP2, RNF213, MSH3, PIM2, PTPRT, RAMP1, TBC1D12, RBX1, CERS3, GAB3, CYP7B1, TMPRSS13, CACNG8,
SCML1, ANP32E, ERAP1, IRGQ, APOBEC2, ATXN7L3B, UHRF1, CCDC174, PRDM9, DNAJB5, PEF1, ACOT13, ZNF821, NUP58, AGTPBP1, FBXO40, IL17RD, MAOA, SEPSECS, GPR180, SLC45A2, ARL10, ALPG, CDIP1, KMT5B,
SLC6A1, C10orf88, ALDH3A2, EXOC2, PDXP, HOXB4, GET1, DNAJC18, RIMS4, ACP1, PTPN11, DCK, GNA13, TRDMT1, ZNF134, RNF125, HOOK3, CTNNA1, STAM2, TYMSOS, GOLPH3L, LINC02908, NRL, ITPRIPL2, CIPC,
GUCA1A, LINC01205, DPY19L4, USP6NL, SASH3, NAPG, HNRNPLL, GEMIN7, TYW3, PALS2, SSPN, SLC2A1, DSCAM, GRM6, SMIM5, DTYMK, ARHGEF37, CAPRIN2, SLC25A13, RANBP6, EML6, TSPYL4, PURB, TAF9B, CRIPTO,
NDFIP2, RIC1, GSPT2, ZNF705D, PHF2, ZNF623, TAGAP, UBL4A, CCDC102A, LRCH3, MBNL2, SRGAP2, ZNF595, NEK4, LEPR, AKAP11, VPS35, CRACDL, SPPL2B, GYS1, PRDM11, PARP12, BORCS5, ZNF248, GFPT2,
FLT1, SYNPO2, EPM2A, ANKRD13C, DMXL2, SINHCAF, OR6A2, KLK4, FAABTP, CC2D2B, KRTAP4-12, SLC26A5, MSR1, DAZAP2, DIPK2B, AHCTF1, IQSEC1, RFXAP, INTS6, ADORA1, RIPPLY1, RNF150, GPT2, NOX4, TOR1AIP2,
POMT2, ADAMDEC1, LPCAT2, C4orf33, ARID5B, CAMK1G, PLAG1, MOB3B, TRIB2, PSMA5, CISH, GLIS3, BAALC, RAPGEF3, DNAJC6, HIPK3, TACC1, FAM241B, ZNF189, RLIG1, DDO, EDEM1, KCNN3, APOC2, ENOSF1,
S1PR1, TTR, RAPGEF5, GPCPD1, NELL1, SERINC1, MAPK9, ZNF674, ACSS2, HTR3C, BOLA1, CYGB, ICE2, ADAR, IGFBP4, POLR2C, PAK3, TINF2, ARAP2, PAFAH1B1, ANK3, GLDN, NT5DC1, LYSET, B3GAT1,
VANGL1, TUFM, DEDD, PAICS, PDCD6IP, CCDC3, SIN3B, WSB2, CCDC121, TRIM66, TRIM44, NECAP2, ZNF317, AK9, STK35, OR7D2, ZHX1, PITPNA, ZNF705A, QKI, TNFRSF10D

Link: http://www.targetscan.org/cgi-bin/targetscan/vert_70/targetscan.cgi?mirg=hsa-miR-378i
